Relations of Homo sapiens ZBTB45 in MSigDB transcription factor motif sets, through Pathway Commons

ZBTB45 has its expression controlled by HNF1A; HNF4A; LEF1; NR2F2; NR3C1.